negative regulation of interleukin-1 beta production
Sus scrofa, Gene Ontology annotations

Any process that stops, prevents, or reduces the frequency, rate, or extent of interleukin-1 beta production.

Identifier: GO:0032691
Synonyms: down regulation of interleukin-1 beta production; down-regulation of interleukin-1 beta production; downregulation of interleukin-1 beta production; negative regulation of IL-1 beta production
Parent terms: is a regulation of interleukin-1 beta production; is a negative regulation of interleukin-1 production
Regulates: negatively regulates interleukin-1 beta production
Aspect: biological process
Evidence codes: IBA biological aspect of ancestor; IEA electronic annotation; ISS sequence or structural similarity

Genes annotated directly (3):
- GHRL (ghrelin and obestatin prepropeptide): involved in, IEA; ISS
- SERPINB1 (serpin family B member 1): involved in, IBA; IEA
- GHSR (growth hormone secretagogue receptor): involved in, IEA; ISS

Genes annotated directly: involved in, IEA (6):
- ARRB2 (arrestin beta 2)
- ELF4 (E74 like ETS transcription factor 4)
- GLTPD2 (glycolipid transfer protein domain containing 2)
- PML (PML nuclear body scaffold)
- TNFAIP3 (TNF alpha induced protein 3)
- TREM2 (triggering receptor expressed on myeloid cells 2)
